Structure: hermaphrodite
Organism: Caenorhabditis elegans
Source: Alliance of Genome Resources curated wild-type expression
Further genes annotated only to more specific terms: 1932
Multi-cellular organism that can produce both male and female gametes.
Identifier: WBbt:0007849
Parent terms: is a organism
Child terms with annotated genes: hermaphrodite-specific anatomical entity (1962)

Genes expressed here (84):
- alg-1 (Protein argonaute-1): (all stages Ce, expression assay) PMID:36790166
- alg-2 (Protein argonaute-1): (all stages Ce, expression assay) PMID:36790166
- alg-3 (Argonaute (plant)-Like Gene): (L4 larva Ce, expression assay) PMID:36790166
- alg-4 (Putative protein tag-76): (L4 larva Ce, expression assay) PMID:36790166
- alg-5 (Protein argonaute-2): (adult Ce, expression assay) PMID:36790166; (L3 larva Ce, expression assay) PMID:36790166; 2 more
- ccr-4 (poly(A)-specific ribonuclease): (Nematoda Life Stage, immunohistochemistry) PMID:23843623
- cdc-25.3 (M-phase inducer phosphatase cdc-25.3): (newly molted young adult hermaphrodite Ce, RT-PCR) PMID:28627101
- cdc-25.4 (M-phase inducer phosphatase): (Nematoda Life Stage, in situ reporter) PMID:27770028
- chpf-2 (EF-hand domain-containing protein): (Nematoda Life Stage, in situ reporter) PMID:26561640
- clec-199 (C-type lectin domain-containing protein): (Nematoda Life Stage, in situ reporter) PMID:27732864
- clec-64 (VWFA domain-containing protein): (Nematoda Life Stage, in situ reporter) PMID:27732864
- comp-1 (Protein kinase domain-containing protein): (Nematoda Life Stage, in situ reporter) PMID:25789512
- comt-4 (O-methyltransferase): (adult Ce, RT-PCR) PMID:35141505
- crh-1 (CREB homolog crh-1): (Nematoda Life Stage, RNA in situ) PMID:12231504
- csr-1 (Piwi domain-containing protein): (all stages Ce, expression assay) PMID:36790166
- cylc-2 (Lipoprotein): (Nematoda Life Stage, expression assay) PMID:33029584
- daf-16 (Forkhead box protein O): (L4 larva Ce, in situ reporter) PMID:29493066; (adult Ce, in situ reporter) PMID:29493066
- eol-1 (Decapping nuclease): (Nematoda Life Stage, in situ reporter) PMID:25274815
- ergo-1 (Piwi domain-containing protein;Piwi-like protein ergo-1): (all stages Ce, expression assay) PMID:36790166
- fkh-6 (Forkhead transcription factor fkh-6): (L4 larva Ce, expression assay) PMID:32550370; (L1 larva Ce, expression assay) PMID:32550370; 3 more
- flp-3 (TPLGTMRF-amide): (Nematoda Life Stage, in situ reporter) PMID:34465863
- frpr-16 (G-protein coupled receptors family 1 profile domain-containing protein): (Nematoda Life Stage, in situ reporter) PMID:34465863
- glb-26 (Globin-like protein 26): (Nematoda Life Stage, in situ reporter) PMID:23251335
- glp-1 (glp-1/Notch intracellular domain): (Nematoda Life Stage, expression assay) PMID:32626848
- goa-1 (Guanine nucleotide-binding protein G(o) subunit alpha): (adult Ce, in situ reporter) PMID:31776761; (adult Ce, RT-PCR) PMID:31776761
- gskl-1 (Protein kinase domain-containing protein;Putative serine/threonine-protein kinase gskl-1): (Nematoda Life Stage, expression assay) PMID:35635101
- gskl-2 (Protein kinase domain-containing protein): (Nematoda Life Stage, expression assay) PMID:35635101
- his-70 (Histone H3.3-like type 1): (Nematoda Life Stage, expression assay) PMID:29636369
- his-72 (Histone H3.3 type 2): (all stages Ce, expression assay) PMID:29636369
- his-74 (Histone H3.3-like type 2): (all stages Ce, expression assay) PMID:29636369
- hrde-1 (Argonaute protein hrde-1): (all stages Ce, expression assay) PMID:36790166
- ins-39 (INSulin related): (Nematoda Life Stage, in situ reporter) PMID:38769103; (Nematoda Life Stage, expression assay) PMID:38769103
- lep-5 (ncRNA): (L3 larva Ce, in situ reporter) PMID:30956008; (L2 larva Ce, in situ reporter) PMID:30956008
- let-711 (CCR4-NOT transcription complex subunit let-711): (Nematoda Life Stage, northern) PMID:23843623
- lin-41 (Protein lin-41): (adult Ce, immunohistochemistry) PMID:25261698
- lnkn-1 (Protein linkin): (adult Ce, in situ reporter) PMID:25437307; (L4 larva Ce, in situ reporter) PMID:25437307; 1 more
- mapk-15 (Mitogen-activated protein kinase 15): (Nematoda Life Stage, in situ reporter) PMID:28745435
- met-2 (Histone-lysine N-methyltransferase met-2): (Nematoda Life Stage, immunohistochemistry) PMID:30794539; (Nematoda Life Stage, expression assay) PMID:30794539
- nlp-17 (Neuropeptide-Like Protein): (1.5-fold embryo Ce, in situ reporter) PMID:37426742; (adult Ce, in situ reporter) PMID:37426742; 5 more
- nmr-1 (LITAF domain-containing protein): (Nematoda Life Stage, in situ reporter) PMID:36369281
- npr-10 (G-protein coupled receptors family 1 profile domain-containing protein): (Nematoda Life Stage, in situ reporter) PMID:34465863
- npr-28 (G-protein coupled receptors family 1 profile domain-containing protein): (Nematoda Life Stage, in situ reporter) PMID:29120414
- nrde-3 (Nuclear RNAi defective-3 protein): (all stages Ce, expression assay) PMID:36790166
- octr-1 (G-protein coupled receptors family 1 profile domain-containing protein): (Nematoda Life Stage, in situ reporter) PMID:30988167
- odr-10 (Serpentine receptor class r-10): (L3 larva Ce, in situ reporter) PMID:25438941; (Nematoda Life Stage, RT-PCR) PMID:25438941; 3 more
- pck-1 (Phosphoenolpyruvate carboxykinase): (Nematoda Life Stage, in situ reporter) PMID:32240955
- pck-2 (Phosphoenolpyruvate carboxykinase): (Nematoda Life Stage, expression assay) PMID:32240955
- plp-1 (Transcriptional activator plp-1): (Nematoda Life Stage, immunohistochemistry) PMID:33051256; (Nematoda Life Stage, in situ reporter) PMID:33051256
- ppw-1 (Piwi domain-containing protein): (all stages Ce, expression assay) PMID:36790166
- ppw-2 (Piwi domain-containing protein): (all stages Ce, expression assay) PMID:36790166
- prg-1 (Piwi-like protein 1): (all stages Ce, expression assay) PMID:36790166
- rab-28 (Ras-related protein Rab-28): (Nematoda Life Stage, in situ reporter) PMID:32101165
- rde-1 (Piwi domain-containing protein): (all stages Ce, expression assay) PMID:36790166
- sago-1 (Piwi-like protein): (all stages Ce, expression assay) PMID:36790166
- sago-2 (Piwi domain-containing protein): (adult Ce, expression assay) PMID:36790166; (larva Ce, expression assay) PMID:36790166
- ser-3 (G-protein coupled receptors family 1 profile domain-containing protein): (Nematoda Life Stage, in situ reporter) PMID:30988167
- ser-6 (G-protein coupled receptors family 1 profile domain-containing protein): (Nematoda Life Stage, in situ reporter) PMID:30988167
- sex-1 (Steroid hormone receptor family member cnr14): (Nematoda Life Stage, in situ reporter) PMID:30404043
- sid-2 (Systemic RNA interference defective protein 2): (Nematoda Life Stage, expression assay) PMID:35334227
- sma-3 (Dwarfin sma-3): (Nematoda Life Stage, in situ reporter) PMID:21408209
- smrc-1 (SWI/SNF-related matrix-associated actin-dependent regulator of chromatin subfamily A-like protein 1 homolog): (Nematoda Life Stage, expression assay) PMID:30794539
- spe-18 (Prion-like-(Q/N-rich)-domain-bearing protein): (L4 larva Ce, western) PMID:33558389
- spe-44 (Transcription regulator spe-44): (Nematoda Life Stage, immunohistochemistry) PMID:22570621
- srd-1 (Serpentine receptor class delta-1): (Nematoda Life Stage, in situ reporter) PMID:30792215
- tmc-1 (Transmembrane channel-like protein 1): (Nematoda Life Stage, in situ reporter) PMID:36369281
- tph-1 (Biopterin-dependent aromatic amino acid hydroxylase family profile domain-containing protein): (Nematoda Life Stage, in situ reporter) PMID:30150774; (Nematoda Life Stage, RNA in situ) PMID:30150774
- tra-1 (Sex-determining transformer protein 1): (larva Ce, expression assay) PMID:30599151; (adult Ce, expression assay) PMID:30599151; 4 more
- trx-1 (Thioredoxin-1): (Nematoda Life Stage, in situ reporter) PMID:30953965
- ttll-11 (Tubulin polyglutamylase ttll-11): (Nematoda Life Stage, in situ reporter) PMID:29129530
- unc-6 (Netrin unc-6): (L2 larva Ce, RNA in situ) PMID:29429615; (Nematoda Life Stage, RNA in situ) PMID:29429615; 1 more
- vbh-1 (RNA helicase): (Nematoda Life Stage, immunohistochemistry) PMID:17868112
- vglu-2 (Major facilitator superfamily (MFS) profile domain-containing protein): (larva Ce, expression assay) PMID:31776169; (adult Ce, expression assay) PMID:31776169
- vit-1 (Vitellogenin-1): (adult Ce, expression assay) PMID:3841791
- vit-2 (Vitellogenin-2): (Nematoda Life Stage, in situ reporter) PMID:9927589; (adult Ce, expression assay) PMID:3841791
- vit-3 (Vitellogenin-3): (adult Ce, expression assay) PMID:3841791
- vit-4 (Vitellogenin-4): (adult Ce, expression assay) PMID:3841791
- vit-5 (Vitellogenin-5): (adult Ce, expression assay) PMID:3841791
- vit-6 (Vitellogenin-6): (adult Ce, expression assay) PMID:3841791
- vsra-1 (Piwi domain-containing protein): (all stages Ce, expression assay) PMID:36790166
- wago-1 (Argonaute protein wago-1): (all stages Ce, expression assay) PMID:36790166
- wago-10 (PAZ domain-containing protein): (L4 larva Ce, expression assay) PMID:36790166
- wago-4 (Argonaute protein wago-4): (Nematoda Life Stage, in situ reporter) PMID:29791857; (all stages Ce, expression assay) PMID:36790166
- wee-1.3 (Membrane-associated tyrosine- and threonine-specific cdc2-inhibitory kinase wee-1.3): (adult Ce, in situ reporter) PMID:25298536
- ztf-7 (Zinc finger protein ztf-7): (L4 larva Ce, in situ reporter) PMID:22901814
